# NDUFB5

Organism: Homo sapiens
Source: miEAA, miRTarBase mature

microRNAs (69):
hsa-miR-373-5p hsa-miR-616-5p hsa-miR-6512-5p hsa-miR-3183 hsa-miR-7703 hsa-miR-187-3p hsa-miR-3120-3p hsa-miR-10a-5p hsa-miR-6817-3p hsa-miR-574-5p hsa-miR-642b-3p hsa-miR-371a-5p hsa-miR-4272 hsa-miR-661 hsa-miR-10b-5p hsa-miR-4528 hsa-miR-1303 hsa-miR-3688-3p hsa-miR-6792-3p hsa-miR-6805-3p hsa-miR-6769b-3p hsa-miR-4696 hsa-miR-4432 hsa-miR-642a-3p hsa-miR-659-3p
hsa-miR-4701-3p hsa-miR-591 hsa-miR-4642 hsa-miR-504-5p hsa-miR-6074 hsa-miR-6720-5p hsa-miR-3177-5p hsa-miR-6736-5p hsa-miR-4793-3p hsa-miR-4659b-5p hsa-miR-3671 hsa-miR-29a-5p hsa-miR-372-5p hsa-miR-3143 hsa-miR-4659a-5p hsa-miR-218-1-3p hsa-miR-891a-3p hsa-miR-7110-3p hsa-miR-5691 hsa-miR-302c-5p hsa-miR-4279 hsa-miR-590-3p hsa-miR-6849-3p hsa-miR-543 hsa-miR-571
hsa-miR-371b-5p hsa-miR-451b hsa-miR-6776-5p hsa-miR-221-3p hsa-miR-6800-3p hsa-miR-3688-5p hsa-miR-4776-3p hsa-miR-26b-5p hsa-miR-766-3p hsa-miR-6512-3p hsa-miR-508-5p hsa-miR-1262 hsa-miR-4723-3p hsa-miR-6742-3p hsa-miR-6867-5p hsa-miR-4691-5p hsa-miR-6873-3p hsa-miR-5590-5p hsa-miR-607
